Organism: Homo sapiens
Source: Gene Ontology annotations
Aspect: biological process
Evidence codes: ISS sequence or structural similarity

Genes annotated directly (2):
- ANK2 (ankyrin 2): involved in, ISS (has input UniProtKB:Q62261; occurs in cardiac muscle tissue); ISS (occurs in cardiac muscle tissue; has input UniProtKB:Q6PD03)
- OBSCN (obscurin, cytoskeletal calmodulin and titin-interacting RhoGEF): involved in, ISS (has input UniProtKB:F1LM42; occurs in cardiac muscle cell) PMID:18782775

GO term: protein localization to M-band
Any process in which a protein is transported to, and/or maintained in, the M band. The M band is the midline of aligned thick filaments in a sarcomere.
Identifier: GO:0036309
Synonyms: cellular protein localization to M-band; protein localization to M disc; protein localization to mesophragma
Parent terms: is a protein localization to organelle
